Organism: Caenorhabditis elegans
Source: WormBase anatomy annotations

Genes expressed here (1):
- lin-29 (C2H2-type domain-containing protein;Zinc finger transcription factor lin-29): WBPaper00003403

Structure: B.arapap
post-embryonic cell of pedigree B.arapap
Identifier: WBbt:0007065
Parent terms: is a post-embryonic cell
